GO term: proacrosomal vesicle fusion
Species: Canis lupus familiaris
Database: Gene Ontology annotations
Description: Fusion of the membrane of proacrosomal vesicle with the membrane of another proacrosomal vesicle to form the acrosome.
Identifier: GO:0120211
Parent terms: is a vesicle fusion; part of acrosome assembly
Aspect: biological process
Evidence codes: IEA electronic annotation

Genes annotated directly (1):
- SOX30 (SRY-box transcription factor 30): involved in, IEA
